Gene set: fulminant hepatic failure
Species: Homo sapiens
Database: Harmonizome dataset HPO Gene-Disease Associations
Description: Hepatic failure refers to the inability of the liver to perform its normal synthetic and metabolic functions, which can result in coagulopathy and alteration in the mental status of a previously healthy individual. Hepatic failure is defined as fulminant if there is onset of encephalopathy within 4 weeks of the onset of symptoms in a patient with a previously healthy liver. (Human Phenotype Ontology, HP_0004448)
Link: http://compbio.charite.de/hpoweb/showterm?id=HP:0004448
Set type: phenotype
Association: gene-phenotype associations by mapping disease genes to disease phenotypes
Measurement: association by data aggregation

Genes (3):
HADH GFM1 SH2D1A
